Organism: Homo sapiens
Source: miEAA, miRTarBase mature

microRNAs (44):
hsa-let-7a-5p, hsa-miR-1250-3p, hsa-miR-146a-5p, hsa-miR-146b-5p, hsa-miR-153-5p, hsa-miR-155-5p, hsa-miR-1972, hsa-miR-24-3p, hsa-miR-3121-3p, hsa-miR-374a-5p, hsa-miR-383-3p, hsa-miR-412-3p, hsa-miR-425-3p, hsa-miR-4251, hsa-miR-4284, hsa-miR-4303, hsa-miR-4329, hsa-miR-4639-3p, hsa-miR-4650-5p, hsa-miR-4659a-3p, hsa-miR-4659b-3p, hsa-miR-4678, hsa-miR-4735-5p, hsa-miR-4773, hsa-miR-4775,
hsa-miR-4778-5p, hsa-miR-548ag, hsa-miR-548ai, hsa-miR-548ba, hsa-miR-564, hsa-miR-570-5p, hsa-miR-580-3p, hsa-miR-589-5p, hsa-miR-590-3p, hsa-miR-630, hsa-miR-6746-5p, hsa-miR-6754-3p, hsa-miR-6761-5p, hsa-miR-6771-5p, hsa-miR-6794-3p, hsa-miR-6837-3p, hsa-miR-6875-3p, hsa-miR-7153-5p, hsa-miR-7977

microRNA set: ZNF260
